Relations of Homo sapiens ARHGAP18 in MSigDB transcription factor motif sets, through Pathway Commons

ARHGAP18 has its expression controlled by ESRRA; NR1H4; TCF3.